Organism: Homo sapiens
Source: CellMarker 2.0
Tissue: Undefined
Condition: Glioma

Marker genes (22):
- A2B5: experiment (PMID 26611661)
- ABCG2 (ATP binding cassette subfamily G member 2 (JR blood group)): company (PMID )
- ALDH1A1 (aldehyde dehydrogenase 1 family member A1): company (PMID )
- BCRP1 (BCR pseudogene 1): experiment (PMID 26611661)
- BMI1 (BMI1 proto-oncogene, polycomb ring finger): company (PMID )
- CD44 (CD44 molecule (IN blood group)): company (PMID )
- CX3CL1 (C-X3-C motif chemokine ligand 1): company (PMID )
- CX3CR1 (C-X3-C motif chemokine receptor 1): company (PMID )
- CXCR4 (C-X-C motif chemokine receptor 4): company (PMID )
- EPAS1 (endothelial PAS domain protein 1): company (PMID )
- FUT4 (fucosyltransferase 4): reported as CD15, SSEA-1; company (PMID ); experiment (PMID 26611661)
- IL-6R-alpha: company (PMID )
- ITGA6 (integrin subunit alpha 6): reported as CD49f; company (PMID )
- L1CAM (L1 cell adhesion molecule): company (PMID )
- MAF (MAF bZIP transcription factor): company (PMID )
- Musashi-1: company (PMID )
- MYC (MYC proto-oncogene, bHLH transcription factor): reported as c-Myc; company (PMID )
- Nestin: company (PMID ); experiment (PMID 23524267)
- Podoplanin: company (PMID )
- PROM1 (prominin 1): reported as CD133; company (PMID ); experiment (PMID 19724856, 21300033, 26611661, 28410224); review (PMID 21075331, 26516409)
- SOX2 (SRY-box transcription factor 2): company (PMID )
- TNFAIP3 (TNF alpha induced protein 3): company (PMID )

Cell type: Cancer stem cell, Undefined, Glioma
Papers: Effect of CD133/prominin-1 antisense oligodeoxynucleotide on in vitro growth characteristics of Huh-7 human hepatocarcinoma cells and U251 human glioma cells. Oncology reports 2009 (PMID 19724856) | Stem cells in normal development and cancer. Progress in molecular biology and translational science 2010 (PMID 21075331) | The different HMGA1 expression of total population of glioblastoma cell line U251 and glioma stem cells isolated from U251. Brain research 2011 (PMID 21300033) | Cell surface Nestin is a biomarker for glioma stem cells. Biochemical and biophysical research communications 2013 (PMID 23524267) | Therapies targeting cancer stem cells: Current trends and future challenges. World journal of stem cells 2015 (PMID 26516409) | Novel approach to target cancer stem cells for therapy. Medical hypotheses 2015 (PMID 26611661) | Glioma stem cells-derived exosomes promote the angiogenic ability of endothelial cells through miR-21/VEGF signal. Oncotarget 2017 (PMID 28410224)
